Relations of Homo sapiens ANKDD1B in curated interaction databases, through Pathway Commons

ANKDD1B interacts with KIF14 (BioGRID) [PMID 31586073].